Organism: Homo sapiens
Source: Enrichr library DisGeNET
Set type: genes associated with a disease
Resource: https://www.disgenet.org

Genes (33):
ST14, NPHS1, IVL, PI3, FLNA, SPINK5, CCR5, EGI, POLR3E, KLK7, ICAM1, DEFB4B, NPHS2, PTPN11, FLG, CTRL, MT-CO2, APP, GBA1, POU5F1, DRD4, EFS, DSG4, DEFB4A, DSG1,
GYPE, KLK5, GYPB, GYPA, ELANE, PTGS2, LOC101060521, EPO

Gene list: Ichthyosis linearis circumflexa
